GO term: regulation of transmission of nerve impulse
Species: Rattus norvegicus
Database: Gene Ontology annotations
Description: Any process that modulates the frequency, rate or extent of transmission of a nerve impulse, the sequential electrochemical polarization and depolarization that travels across the membrane of a neuron in response to stimulation.
Identifier: GO:0051969
Synonyms: regulation of conduction of nerve impulse
Parent terms: is a regulation of cell communication; is a regulation of nervous system process
Regulates: regulates transmission of nerve impulse
Child terms with annotated genes: negative regulation of transmission of nerve impulse (10); positive regulation of transmission of nerve impulse (12); regulation of neuronal action potential (18)
Aspect: biological process
Evidence codes: IDA direct assay; IMP mutant phenotype

Genes annotated directly (3):
- Agt (angiotensinogen): involved in, IDA PMID:22198171
- Ghrl (ghrelin and obestatin prepropeptide): involved in, IDA PMID:23525979
- Ghsr (growth hormone secretagogue receptor): involved in, IMP PMID:23525979

Further genes annotated to more specific terms (28):
- Nalf1 (NALCN channel auxiliary factor 1)
- Cartpt (CART prepropeptide)
- Hcrt (hypocretin neuropeptide precursor)
- Trpa1 (transient receptor potential cation channel, subfamily A, member 1)
- Avp (arginine vasopressin)
- Nalcn (sodium leak channel, non-selective)
- Npy2r (neuropeptide Y receptor Y2)
- Mtnr1b (melatonin receptor 1B)
- Grp (gastrin releasing peptide)
- Cntnap2 (contactin associated protein 2)
- Fmr1 (fragile X messenger ribonucleoprotein 1)
- Pyy (peptide YY)
- Gba1 (glucosylceramidase beta 1)
- Unc79 (unc-79 subunit of NALCN channel complex)
- Avpr1a (arginine vasopressin receptor 1A)
- Rapgef4 (Rap guanine nucleotide exchange factor 4)
- Fgf12 (fibroblast growth factor 12)
- Glra1 (glycine receptor, alpha 1)
- Oprk1 (opioid receptor, kappa 1)
- Chrnb4 (cholinergic receptor nicotinic beta 4 subunit)
- Tnr (tenascin R)
- Ifng (interferon gamma)
- Pawr (pro-apoptotic WT1 regulator)
- Chrna5 (cholinergic receptor nicotinic alpha 5 subunit)
- Kcnc4 (potassium voltage-gated channel subfamily C member 4)
- Itga2 (integrin subunit alpha 2)
- Unc80 (unc-80 subunit of NALCN channel complex)
- Il6 (interleukin 6)
